Organism: Homo sapiens
Source: Rat Genome Database disease ontology annotations
Evidence codes: IAGP association of genotype and phenotype

Genes annotated directly (1):
- VCP (valosin containing protein): IAGP from OMIM; IAGP from ClinVar PMID:21387114; IAGP from ClinVar PMID:25741868; 1 more

Disease: inclusion body myopathy with early-onset Paget disease of bone with or without frontotemporal dementia 1
An inclusion body myopathy with Paget disease of bone and frontotemporal dementia that has material basis in heterozygous mutation in VCP on chromosome 9p13.3.
Identifier: DOID:0111385
Synonyms: IBMPFD1; inclusion body myopathy with early-onset Paget disease with or without frontotemporal dementia 1; INCLUSION BODY MYOPATHY WITH PAGET DISEASE OF BONE AND FRONTOTEMPORAL DEMENTIA TYPE 1; MSP1; multisystem proteinopathy 1
Parent terms: is a autosomal dominant disease; is a inclusion body myopathy with Paget disease of bone and frontotemporal dementia
